microRNA set: Squamous carcinoma
Species: Homo sapiens
Database: miEAA, MNDR precursor

microRNAs (15):
- hsa-mir-1275
- hsa-mir-137
- hsa-mir-155
- hsa-mir-15a
- hsa-mir-16-1
- hsa-mir-184
- hsa-mir-18a
- hsa-mir-203a
- hsa-mir-205
- hsa-mir-21
- hsa-mir-221
- hsa-mir-27a
- hsa-mir-34a
- hsa-mir-375
- hsa-mir-98
